# eyelid

Organism: Homo sapiens
Source: Harmonizome dataset GeneRIF Biological Term Annotations
Set type: biological term
Association: gene-biological term associations from literature-supported statements describing functions of genes
Measurement: association by literature curation

Either of the movable folds of skin and muscle that can be closed over the eyeball. (BRENDA Tissue and Enzyme Source Ontology, BTO_0002241)

Genes (14):
CTNNB1, ECE1, TP53, CDKN1A, SFTA2, EGFR, RYR1, LACRT, EDN1, FOXL2, NOTCH1, TWIST1, GALNT3, CDKN1B
